Organism: Homo sapiens
Source: GeneSigDB
Tissue: Leukemia
Study organism: Human
Platform: Custom cDNA Array
Source paper: PMID 15843827, TableS81

Genes (38):
- TMEM94 (transmembrane protein 94)
- PSMB5 (proteasome 20S subunit beta 5)
- DIPK1B (divergent protein kinase domain 1B)
- YWHAZ (tyrosine 3-monooxygenase/tryptophan 5-monooxygenase activation protein zeta)
- KCTD5 (potassium channel tetramerization domain containing 5)
- LAT2 (linker for activation of T cells family member 2)
- PECAM1 (platelet and endothelial cell adhesion molecule 1)
- CTNND1 (catenin delta 1)
- PTK7 (protein tyrosine kinase 7 (inactive))
- DANCR (differentiation antagonizing non-protein coding RNA)
- RUNX1T1 (RUNX1 partner transcriptional co-repressor 1)
- MLF1 (myeloid leukemia factor 1)
- PRKCD (protein kinase C delta)
- NUCKS1 (nuclear casein kinase and cyclin dependent kinase substrate 1)
- MMUT (methylmalonyl-CoA mutase)
- TRIM44 (TRIM family member 44)
- LRRFIP1 (LRR binding FLII interacting protein 1)
- SERPINB1 (serpin family B member 1)
- PARD6G (par-6 family cell polarity regulator gamma)
- AP1S2 (adaptor related protein complex 1 subunit sigma 2)
- CLPTM1L (CLPTM1 like)
- XRCC5 (X-ray repair cross complementing 5)
- PSMB9 (proteasome 20S subunit beta 9)
- UQCRC2 (ubiquinol-cytochrome c reductase core protein 2)
- PAIP1 (poly(A) binding protein interacting protein 1)
- RBBP6 (RB binding protein 6, ubiquitin ligase)
- NTAN1 (N-terminal asparagine amidase)
- PLEC (plectin)
- B3GNT9 (UDP-GlcNAc:betaGal beta-1,3-N-acetylglucosaminyltransferase 9)
- HINT1 (histidine triad nucleotide binding protein 1)
- RESF1 (retroelement silencing factor 1)
- CAPG (capping actin protein, gelsolin like)
- SEPTIN2 (septin 2)
- DDAH1 (dimethylarginine dimethylaminohydrolase 1)
- PIK3R1 (phosphoinositide-3-kinase regulatory subunit 1)
- HLA-C (major histocompatibility complex, class I, C)
- ASIC1 (acid sensing ion channel subunit 1)
- ZNF544 (zinc finger protein 544)

Table S8 Table showing the genes identified by discriminatory analysis comparing AMLs with or without RUNX1/CBFA2T1 (P 0.002) *Value from discriminatory analysis  a high value indicate a high correlation with the corresponding class 2.
#The plus (+) sign indicates relative upregulation in AMLs without RUNX1/CBFA2T1  and the minus (-) sign indicates upregulation in cell lines with RUNX1/CBFA2T1.

Signature: Leukemia_Andersson05_42genes
